interleukin-7 receptor activity
Canis lupus familiaris, Gene Ontology annotations

Combining with interleukin-7 and transmitting the signal from one side of the membrane to the other to initiate a change in cell activity.

Identifier: GO:0004917
Synonyms: IL-7 receptor activity; IL-7R
Parent terms: is a cytokine receptor activity
Aspect: molecular function
Evidence codes: IBA biological aspect of ancestor; IEA electronic annotation

Genes annotated directly (1):
- IL7R (interleukin 7 receptor): enables, IBA; IEA
